Organism: Danio rerio
Source: Gene Ontology annotations
Aspect: biological process
Evidence codes: IEA electronic annotation

Genes annotated directly (1):
- slc25a40 (solute carrier family 25 member 40): involved in, IEA

Further genes annotated to more specific terms (1):
slc25a39

GO term: glutathione transmembrane transport
A process in which glutathione is transported across a membrane.
Identifier: GO:0034775
Synonyms: glutathione membrane transport; transmembrane glutathione transport
Parent terms: is a glutathione transport; is a tripeptide transmembrane transport
Child terms with annotated genes: glutathione import into mitochondrion (1)
